Organism: Saccharomyces cerevisiae S288C
Source: Gene Ontology annotations
Aspect: biological process
Evidence codes: ISS sequence or structural similarity

Genes annotated directly (1):
- URC2 (Urc2p): involved in, ISS PMID:18550080

GO term: uracil catabolic process
The chemical reactions and pathways resulting in the breakdown of uracil, 2,4-dioxopyrimidine, one of the pyrimidine bases occurring in RNA, but not in DNA.
Identifier: GO:0006212
Synonyms: uracil breakdown; uracil catabolism; uracil degradation
Parent terms: is a pyrimidine nucleobase catabolic process; is a uracil metabolic process
